GO term: transcription initiation at RNA polymerase I promoter
Species: Mus musculus
Database: Gene Ontology annotations
Description: A transcription initiation process that takes place at a RNA polymerase I gene promoter. Ribosomal RNAs (rRNA) genes are transcribed by RNA polymerase I.
Identifier: GO:0006361
Synonyms: transcription initiation from Pol I promoter; transcription initiation from RNA polymerase I promoter
Parent terms: is a DNA-templated transcription initiation; part of transcription by RNA polymerase I
Child terms with annotated genes: RNA polymerase I preinitiation complex assembly (9)
Aspect: biological process
Evidence codes: IBA biological aspect of ancestor; IDA direct assay; IEA electronic annotation; IMP mutant phenotype; ISO sequence orthology; ISS sequence or structural similarity

Genes annotated directly (7):
- Cavin1 (caveolae associated 1): involved in, IDA PMID:11139612; IBA; IEA; ISO
- Lipe (lipase E, hormone sensitive type): involved in, ISS PMID:9582279
- Polr1e (polymerase (RNA) I polypeptide E): involved in, IEA; ISO
- Polr1g (RNA polymerase I subunit G): involved in, ISO
- Rrn3 (RRN3 RNA polymerase I transcription factor homolog (yeast)): acts upstream of or within, IMP (occurs in fibroblast) PMID:15989966 | involved in, IEA; ISS; IBA
- Ttf1 (transcription termination factor, RNA polymerase I): acts upstream of or within, IDA PMID:7720715
- Ubtf (upstream binding transcription factor, RNA polymerase I): involved in, ISS; ISO

Further genes annotated to more specific terms (6):
- Tbp (TATA box binding protein)
- Smarca4 (SWI/SNF related, matrix associated, actin dependent regulator of chromatin, subfamily a, member 4)
- Taf1b (TATA-box binding protein associated factor, RNA polymerase I, B)
- Smarcb1 (SWI/SNF related BAF chromatin remodeling complex subunit B1)
- Taf1c (TATA-box binding protein associated factor, RNA polymerase I, C)
- Ubtfl1 (upstream binding transcription factor, RNA polymerase I-like 1)
